S-methyl-5-thioribose-1-phosphate isomerase activity
Bos taurus, Gene Ontology annotations

Catalysis of the reaction: S-methyl-5-thio-alpha-D-ribose 1-phosphate = S-methyl-5-thio-D-ribulose 1-phosphate.

Identifier: GO:0046523
Synonyms: 5-methylthioribose-1-phosphate isomerase activity
Parent terms: is a intramolecular oxidoreductase activity, interconverting aldoses and ketoses
Aspect: molecular function
Evidence codes: IBA biological aspect of ancestor; IEA electronic annotation

Genes annotated directly (1):
- MRI1 (methylthioribose-1-phosphate isomerase 1): enables, IEA; IBA
